Disease: Congenital dyserythropoietic anemia, type II
Species: Homo sapiens
Database: DisGeNET, all sources
UMLS: C1306589
Class: Disease or Syndrome

Score 0.3 or more (4):
- SEC23B (SEC23 homolog B, COPII component)
- KLF1 (KLF transcription factor 1)
- CDIN1 (CDAN1 interacting nuclease 1)
- CDAN1 (codanin 1)

Score below 0.1, mostly text-mined (17):
- AICDA (activation induced cytidine deaminase)
- KIF23 (kinesin family member 23)
- COX8A (cytochrome c oxidase subunit 8A)
- MAN2A1 (mannosidase alpha class 2A member 1)
- CD44 (CD44 molecule (IN blood group))
- CD47 (CD47 molecule)
- CDA (cytidine deaminase)
- G6PD (glucose-6-phosphate dehydrogenase)
- LMAN1 (lectin, mannose binding 1)
- MGAT2 (alpha-1,6-mannosyl-glycoprotein 2-beta-N-acetylglucosaminyltransferase)
- SLC2A1 (solute carrier family 2 member 1)
- SLC4A1 (solute carrier family 4 member 1 (Diego blood group))
- TFRC (transferrin receptor)
- UGT1A (UDP glucuronosyltransferase family 1 member A complex locus)
- SEC23A (SEC23 homolog A, COPII component)
- MCFD2 (multiple coagulation factor deficiency 2, ER cargo receptor complex subunit)
- ERFE (erythroferrone)
